Yipf5
Mus musculus, miEAA, miRTarBase mature

microRNAs (4):
- mmu-miR-669n
- mmu-miR-129-5p
- mmu-miR-491-5p
- mmu-miR-5129-5p
